Gene set: HTA1
Organism: Saccharomyces cerevisiae
Source: YeastEnrichr library PPI Hubs BioGRID 2018
Set type: interaction partners of the named gene

Genes (177):
CSE4, MYO1, DCP2, MOT1, ABF2, SRM1, DAM1, MPT5, KAP95, AME1, GAL4, PUF2, NHP6A, HHF1, SWI3, HTB2, IRC20, JHD2, MCM4, PPH3, HHT2, VID30, NEW1, RVB1, PPP2R4,
NAB2, RPN1, CSM1, EXO5, RPC37, DOT1, TIF34, SMC3, CCR4, SEC18, BDF2, KAP123, NIP1, SPT16, CMR1, KRR1, SPB4, VPS75, ARP7, CKA2, PUF3, BUD20, RIM1, NOP1, FUN30,
HHT1, TOM1, RRN10, ARP8, NASP, RFA3, COX20, ACTR8, RAP1, PSY2, STO1, HSL7, KAP114, RQC2, RPC17, RET1, RTT107, SUB2, RNA14, DHH1, RPC11, SEC16, HTZ1, VID24, CKB1,
CKA1, TOP1, PSY4, RAD9, SWR1, HTB1, GIS2, POB3, GCN5, HHF2, PRE9, TAF14, TAF6, PSH1, ARP4, RPC82, SPT15, HDA1, RTT102, RSC2, FHL1, MLP2, RPB5, ADA2, NOP4,
EBP2, MCM2, LSM1, YKU70, RIF1, SLF1, RSC3, NOP7, GLT1, RLP7, GSC2, ENV7, NTA1, ACT1, GIP3, PPZ2, ASE1, UTP13, CTK1, RVB2, RPO31, DNL4, TRI1, MMS22, HIF1,
SNF12, ORC1, NHP6B, YTA7, RPC34, UBP3, SNF5, PAT1, RSP5, IES2, BRE5, ESA1, CTK2, YKU80, FUS3, HTA2, THP1, HEK2, SCM3, IES1, KAP104, FOB1, MIP1, SNF2, SIR3,
SUS1, TRA1, RFA2, EPL1, SIR4, IES5, BRE1, CTK3, YLR278C, UTP14, HIR2, PDE2, PRP28, HTA1, REF2, RFA1, RPC40, NAP1, PSE1, KRI1, RVS161, INO80, RPF2, RPC25, RPB2,
SIR2, CHD1
